component 25 iModulon
Staphylococcus aureus USA300, iModulonDB, dataset staph_precise

Function: B-lactam Resistance
Category: Stress Response
Method: independent component analysis of an RNA expression compendium

Member genes:
- pbpC (USA300HOU_RS00160): PBP2a family beta-lactam-resistant peptidoglycan transpeptidase MecA [Cell wall/membrane/envelope biogenesis]
- blaR (USA300HOU_RS00165): beta-lactam sensor/signal transducer MecR1 [Defense mechanisms]
- hsdR (USA300HOU_RS00170): type I restriction endonuclease [Defense mechanisms]
- blaZ (USA300HOU_RS14765): penicillin-hydrolyzing class A beta-lactamase BlaZ [Defense mechanisms]
- USA300HOU_RS14770: beta-lactam sensor/signal transducer BlaR1 [Defense mechanisms]
- copY (USA300HOU_RS14775): penicillinase repressor BlaI [Transcription]
